Organism: Mus musculus
Source: miEAA, miRWalk GO mature

microRNAs (6):
mmu-miR-149-5p, mmu-miR-181a-5p, mmu-miR-223-3p, mmu-miR-324-3p, mmu-miR-340-5p, mmu-miR-7b-5p

microRNA set: GO0046548 retinal rod cell development
